# HEXESTROL

Organism: Homo sapiens
Source: Probes & Drugs

Targets (25):
- ADORA3 (adenosine A3 receptor): biochemical pActivity 5.07
- ADRA1A (adrenoceptor alpha 1A): cellular pActivity 4.59
- ALOX15 (arachidonate 15-lipoxygenase): biochemical pActivity 4.75
- AMPC: biochemical pActivity 5.4
- AR (androgen receptor): biochemical pActivity 5.16
- CHRM1 (cholinergic receptor muscarinic 1): cellular pActivity 4.64
- CHRM2 (cholinergic receptor muscarinic 2): biochemical pActivity 4.73
- CYP1A2 (cytochrome P450 family 1 subfamily A member 2): biochemical pActivity 4.9
- CYP2C19 (cytochrome P450 family 2 subfamily C member 19): biochemical pActivity 5.5
- CYP2C9 (cytochrome P450 family 2 subfamily C member 9): biochemical pActivity 5.3
- CYP2D6 (cytochrome P450 family 2 subfamily D member 6 (gene/pseudogene)): biochemical pActivity 4.8
- CYP3A4 (cytochrome P450 family 3 subfamily A member 4): biochemical pActivity 5.3
- DRD1 (dopamine receptor D1): biochemical pActivity 4.81
- DRD3 (dopamine receptor D3): biochemical pActivity 4.76
- ESR1 (estrogen receptor 1): biochemical pActivity 7.6
- ESR2 (estrogen receptor 2): biochemical pActivity 8.7
- FTL (ferritin light chain): biochemical pActivity 4.25
- LMNA (lamin A/C): biochemical pActivity 6.5
- MAPT (microtubule associated protein tau): biochemical pActivity 4.5
- OPRM1 (opioid receptor mu 1): biochemical pActivity 4.82
- PGR (progesterone receptor): biochemical pActivity 5.73
- PTGS1 (prostaglandin-endoperoxide synthase 1): biochemical pActivity 4.78
- SLC6A2 (solute carrier family 6 member 2): biochemical pActivity 5.06
- SLC6A3 (solute carrier family 6 member 3): biochemical pActivity 5.48
- TBXA2R (thromboxane A2 receptor): cellular pActivity 4.68
